chylomicron remnant (GO:0034360)
Homo sapiens, miEAA, GO Annotations indirect mature

microRNAs (11):
hsa-miR-1911-5p, hsa-miR-499b-5p, hsa-miR-500b-3p, hsa-miR-502-5p, hsa-miR-548p, hsa-miR-624-5p, hsa-miR-6784-3p, hsa-miR-6862-3p, hsa-miR-6869-5p, hsa-miR-7151-5p, hsa-miR-885-5p
